Organism: Homo sapiens
Source: TargetScan Human 7.2
Method: predicted from conserved seed matches in 3' UTRs; 8mer sites are usually the strongest, then 7mer-m8 and 7mer-A1

Predicted targets whose best site is 3comp (1):
HOXB8

Predicted targets whose best site is 7mer-a1 (37):
AAK1, AJAP1, ARHGAP20, CCND2, CDC20B, CELF2, CLCN5, CPEB3, E2F7, EYA4, FAXC, FGF14, FRRS1L, GSPT1, HLF, IGF1, KCNJ13, KCTD21, KLHDC8B, KLHL15, KMT5A, LINC01619, LRRTM3, NHS, NOL4L,
NRXN1, NXPE3, QTMAN, RAD23B, RALBP1, RPGRIP1L, SEMA3A, SEPTIN7, SMAD6, SORCS1, TMEM121B, ZNF281

Predicted targets whose best site is 7mer-m8 (267):
ABI2 RBPJ GYG2 RDX MIEF1 COL3A1 FAM222B STEAP2 MAPK8 ACER2 EIF2S2 TAOK1 HMGA2 PANK2 HOXB1 BEND4 CDYL MED28 PFKFB3 CALM3 RSPO2 PARP8 SCHIP1 CDK8 NME4
ADCY9 BACE2 SSR1 STOX2 SLC30A6 EEA1 SMURF1 FLRT1 NAP1L1 ZNF689 GRPEL2 OPCML MTCL1 MTMR3 IGF2BP1 ENTPD4 SLF2 RASSF3 RCC2 XKR4 ZG16 EEF2K TBPL1 SLC2A12 NEMP1
LARP4 IQCJ-SCHIP1 SERP1 HDAC9 MAP4K3 CPD UBE2G2 SUV39H1 MANEAL PCDH19 LORICRIN GPC4 CPM ZBTB26 TMX1 ERLIN2 NR6A1 GAS7 DOCK3 ROCK1 GALC ABL2 HABP4 LRIG2 MAGT1
SLC8A2 MRRF NRAS SFMBT1 CDV3 TSC1 APBA1 MAP3K1 BIRC6 TMEM143 PSENEN COL1A2 YOD1 NDUFC2-KCTD14 ING5 BLOC1S6 HIP1 EPHA7 MTRES1 ARHGAP28 SCRT2 SMCR8 SOX12 CDC34 IGDCC4
WDR37 ZNF516 ZBTB39 PPP1R15B EBF1 OTUD6B SLC25A22 EPC2 TMOD2 PARD6B MGAT4A LIN28B CCM2L SALL3 NRK SNAP91 GPR156 LCORL ZNF507 BRAP CALM1 FRMD4B AQP4 IGF2BP3 ARFGEF1
POTEM FNIP1 ELAVL4 MBNL2 NOP9 PPP6R2 ICOS PRUNE2 MARCHF7 COL14A1 DERL2 RIOK3 ZBTB10 FOXP2 SDCBP ERGIC2 KATNBL1 COL1A1 BCAT1 PPP1R16B DYRK2 PLPP6 NCS1 TOX3 POTEG
VCF1 MSI2 NECTIN3 NEDD4L RICTOR FAM53C ZNF395 ARHGEF38 GCNT4 TGFBR3 SRD5A3 MARS2 RAP1GAP2 PIGU AZI2 RTL8A TRANK1 FAM241A OSMR PBX3 C4orf54 RANBP2 ZCCHC3 DCAF15 ELF4
EXOC5 SYT9 OCEL1 UHRF2 SOCS4 PLEKHA8 HDX ZMYND11 SNX16 ZNF710 RASGRP1 POLR2D CEP350 YY1 PRLR PRDM5 RGS17 B3GNT7 CDKN1B KCNV1 PEG10 GNPTG CDC25A POTEE ZNF248
ZNF200 NEURL1B LRRC17 LRIG3 EPS15 ARHGEF15 FRMD5 MOGS RSBN1L SMARCC1 SAP30L CDC73 LIN28A ZNF462 LTN1 HMGA1 RTL8C UCKL1 GAN ABCB9 TRERF1 RPS15 LONRF3 LETMD1 RANBP10
XKRX PALD1 BACH1 CCNJ PCYT1B NUP155 FBXO45 RUFY3 PRICKLE1 DIAPH2 ERG USP15 TEAD3 CHRD HOOK1 ELK4 SPINDOC OTX1 KMT2E LCOR LRRC4B CTDSP2 RAD9B COL24A1 ANKRD49
AURKB MRS2 PAX7 ZNF354B BNC2 ZNF652 TSPAN18 SLC31A1 NKAPD1 CBFA2T3 ACTR10 SYNCRIP TTL RGL2 CDIN1 FAM110B TMEM245

Predicted targets whose best site is 8mer (69):
ABL1, ACSL6, ATP8B4, C1GALT1, CASK, CCDC47, CREBL2, DCDC2, DDX19A, DDX19B, DIP2A, DOK6, EEIG2, ENSG00000145075, ERI2, EXOC8, GATA6, GLTP, GPCPD1, GTF2A1, HAND1, HOXA10-HOXA9, HOXA5, HOXA7, HOXA9,
HOXB6, HOXB7, HOXC8, HP1BP3, IBSP, KCNC2, KCNJ2, KCNQ5, KDM5A, KLHL23, LRP1B, MAPK1, NR2C2, PACRGL, PAPOLG, PBX1, PDGFRA, PHF20, PLEKHA3, PLPPR5, POLR3D, PPL, PSMD11, PTPRG, RAVER2,
RXFP2, SENP6, SLC49A4, SLC9A6, SNTB2, SOCS2, SOX11, SPRED1, SPTSSA, SUDS3, TAFA5, TSPAN12, USP31, VSNL1, WIPF2, YIPF6, ZDHHC21, ZNF385D, ZNF804B

microRNA family: miR-196-5p
